GO term: neurofibrillary tangle assembly
Species: Rattus norvegicus
Database: Gene Ontology annotations
Description: The aggregation, arrangement and bonding together of a set of components to form a neurofibrillary tangle.
Identifier: GO:1902988
Synonyms: neurofibrillary tangle formation
Parent terms: is a inclusion body assembly
Aspect: biological process
Evidence codes: IEA electronic annotation; ISO sequence orthology

Genes annotated directly (1):
- Hsp90aa1 (heat shock protein 90 alpha family class A member 1): involved in, IEA; ISO
